Organism: Homo sapiens
Source: Harmonizome dataset HPO Gene-Disease Associations
Set type: phenotype
Association: gene-phenotype associations by mapping disease genes to disease phenotypes
Measurement: association by data aggregation

Genes (27):
- ANO3 (anoctamin 3)
- ATP13A2 (ATPase cation transporting 13A2)
- ATP1A3 (ATPase Na+/K+ transporting subunit alpha 3)
- C19orf12 (chromosome 19 open reading frame 12)
- COASY (Coenzyme A synthase)
- COL6A1 (collagen type VI alpha 1 chain)
- COL6A2 (collagen type VI alpha 2 chain)
- COL6A3 (collagen type VI alpha 3 chain)
- COLEC11 (collectin subfamily member 11)
- CP (ceruloplasmin)
- DRD2 (dopamine receptor D2)
- FTL (ferritin light chain)
- GCH1 (GTP cyclohydrolase 1)
- GNAL (G protein subunit alpha L)
- MAPT (microtubule associated protein tau)
- PANK2 (pantothenate kinase 2)
- PARK7 (Parkinsonism associated deglycase)
- PNKD (PNKD metallo-beta-lactamase domain containing)
- PRKRA (protein activator of interferon induced protein kinase EIF2AK2)
- SCP2 (sterol carrier protein 2)
- SGCE (sarcoglycan epsilon)
- SYNGAP1 (synaptic Ras GTPase activating protein 1)
- TGM6 (transglutaminase 6)
- THAP1 (THAP domain containing 1)
- TOR1A (torsin family 1 member A)
- TRPV4 (transient receptor potential cation channel subfamily V member 4)
- TUBB4A (tubulin beta 4A class IVa)

Gene list: craniofacial dystonia
A focal dystonia that is characterized as dystonia that affects the muscles of the head, face, and neck. (Human Disease Ontology, DOID_0050845)
Link: http://compbio.charite.de/hpoweb/showterm?id=HP:0012179
